Organism: Rattus norvegicus
Source: miEAA, MirGeneDB node family precursor

microRNAs (117):
- rno-mir-450b-1
- rno-mir-450a
- rno-mir-409a
- rno-mir-488
- rno-mir-598-2
- rno-mir-154
- rno-mir-377
- rno-mir-598-1
- rno-mir-1193
- rno-mir-411
- rno-mir-496
- rno-mir-743a
- rno-mir-500
- rno-mir-448
- rno-mir-326
- rno-mir-493
- rno-mir-935
- rno-mir-450b-2
- rno-mir-542-1
- rno-mir-331
- rno-mir-541
- rno-mir-547
- rno-mir-376b
- rno-mir-676
- rno-mir-384
- rno-mir-532
- rno-mir-452
- rno-mir-544
- rno-mir-421
- rno-mir-615
- rno-mir-501
- rno-mir-742
- rno-mir-374
- rno-mir-105
- rno-mir-876
- rno-mir-369
- rno-mir-758
- rno-mir-350-2
- rno-mir-361
- rno-mir-330
- rno-mir-463
- rno-mir-1247
- rno-mir-672
- rno-mir-136
- rno-mir-708
- rno-mir-201
- rno-mir-376a
- rno-mir-505
- rno-mir-3551
- rno-mir-504
- rno-mir-412
- rno-mir-423
- rno-mir-378a
- rno-mir-485
- rno-mir-494
- rno-mir-877
- rno-mir-28
- rno-mir-874
- rno-mir-487b
- rno-mir-300
- rno-mir-328a
- rno-mir-871
- rno-mir-379
- rno-mir-1249
- rno-mir-362
- rno-mir-185
- rno-mir-134
- rno-mir-543
- rno-mir-381
- rno-mir-3544
- rno-mir-509
- rno-mir-149
- rno-mir-653
- rno-mir-471
- rno-mir-1298
- rno-mir-224
- rno-mir-324
- rno-mir-320
- rno-mir-743b
- rno-mir-3585
- rno-mir-342
- rno-mir-433
- rno-mir-376c
- rno-mir-881
- rno-mir-151
- rno-mir-339
- rno-mir-582
- rno-mir-335
- rno-mir-880
- rno-mir-542-2
- rno-mir-346
- rno-mir-883
- rno-mir-337
- rno-mir-382
- rno-mir-345
- rno-mir-1912
- rno-mir-539
- rno-mir-350-1
- rno-mir-760
- rno-mir-380
- rno-mir-465
- rno-mir-410
- rno-mir-3085
- rno-mir-329
- rno-mir-878
- rno-mir-431
- rno-mir-486
- rno-mir-741
- rno-mir-542-3
- rno-mir-652
- rno-mir-127
- rno-mir-299a
- rno-mir-592
- rno-mir-296
- rno-mir-188
- rno-mir-495
- rno-mir-323

microRNA set: Eutheria
